Organism: Danio rerio
Source: Gene Ontology annotations
Aspect: cellular component
Evidence codes: IBA biological aspect of ancestor; IEA electronic annotation

Genes annotated directly (1):
- taf1b: part of, IEA; IBA

GO term: RNA polymerase I core factor complex
A RNA polymerase I-specific transcription factor complex that is required for the transcription of rDNA by RNA polymerase I. In yeast the complex consists of Rrn6p, Rrn7p, and Rrn11p.
Identifier: GO:0070860
Parent terms: is a RNA polymerase I transcription regulator complex
